Gene set: meth results
Species: Homo sapiens
Database: Enrichr library Enrichr Users Contributed Lists 2020
Set type: gene lists contributed by users
Resource: https://maayanlab.cloud/Enrichr

Genes (28):
- AFF1 (ALF transcription elongation factor 1)
- ALPK2 (alpha kinase 2)
- ARHGEF3 (Rho guanine nucleotide exchange factor 3)
- ASB2 (ankyrin repeat and SOCS box containing 2)
- DAPP1 (dual adaptor of phosphotyrosine and 3-phosphoinositides 1)
- EIF4EBP2 (eukaryotic translation initiation factor 4E binding protein 2)
- EXT1 (exostosin glycosyltransferase 1)
- FBXO34 (F-box protein 34)
- GALNT6 (polypeptide N-acetylgalactosaminyltransferase 6)
- GDPD5 (glycerophosphodiester phosphodiesterase domain containing 5)
- IL10RA (interleukin 10 receptor subunit alpha)
- IL13 (interleukin 13)
- KCNC3 (potassium voltage-gated channel subfamily C member 3)
- LMNA (lamin A/C)
- LRRC43 (leucine rich repeat containing 43)
- MAN1A1 (mannosidase alpha class 1A member 1)
- MAPK8IP1 (mitogen-activated protein kinase 8 interacting protein 1)
- NDFIP2 (Nedd4 family interacting protein 2)
- PDE4A (phosphodiesterase 4A)
- PON1 (paraoxonase 1)
- SH2B3 (SH2B adaptor protein 3)
- SLC9A7 (solute carrier family 9 member A7)
- STIM1 (stromal interaction molecule 1)
- TNRC6A (trinucleotide repeat containing adaptor 6A)
- TOX2 (TOX high mobility group box family member 2)
- ZCCHC12 (zinc finger CCHC-type containing 12)
- ZCCHC18 (zinc finger CCHC-type containing 18)
- ZNF365 (zinc finger protein 365)
